Organism: Canis lupus familiaris
Source: Gene Ontology annotations
Aspect: biological process
Evidence codes: IBA biological aspect of ancestor; IEA electronic annotation

Genes annotated directly (4):
- FHL2 (four and a half LIM domains 2): involved in, IEA
- ADGRG6 (adhesion G protein-coupled receptor G6): involved in, IBA; IEA
- BMP10 (bone morphogenetic protein 10): involved in, IEA
- HEY2 (hes related family bHLH transcription factor with YRPW motif 2): involved in, IEA

GO term: heart trabecula formation
The process of creating a trabecula in the heart. A trabecula is a tissue element in the form of a small beam, strut or rod.
Identifier: GO:0060347
Synonyms: cardiac trabecula formation; cardiac trabeculation; heart trabeculation
Parent terms: is a trabecula formation; part of cardiac chamber morphogenesis; part of heart trabecula morphogenesis
